commissure absent
Caenorhabditis elegans, WormBase phenotype annotations

Animals are missing any one of its commissures, an axon tract that connects one body part to another.

Identifier: WBPhenotype:0001227
Parent terms: is a commissure variant

Genes whose perturbation gives this phenotype (11):
- elpc-1 (Elongator complex protein 1): (allele) WBPaper00035920
- elpc-3 (Elongator complex protein 3): (allele) WBPaper00035920
- mab-20 (Semaphorin-2A): (allele) WBPaper00027335
- madd-2 (E3 ubiquitin-protein ligase TRIM9): (allele) WBPaper00027335
- rax-4: (allele) WBPaper00027335
- sax-3 (Protein sax-3): (allele) WBPaper00027335
- unc-130 (Forkhead box protein unc-130): (allele) WBPaper00027335
- unc-23 (BAG domain-containing protein): (allele) WBPaper00027335
- unc-40 (Netrin receptor unc-40): (allele) WBPaper00027335
- unc-51 (Serine/threonine-protein kinase unc-51): (allele) WBPaper00027335
- unc-6 (Netrin unc-6): (allele) WBPaper00027335
